microRNA set: GAGGUUU
Species: Mus musculus
Database: miEAA, miRBase Seed family mature

microRNAs (1):
mmu-miR-329-5p
